protein O-linked glycosylation via glucose
Gallus gallus, Gene Ontology annotations

A glycoprotein biosynthetic process starting with the covalent linkage of a glucose via a beta-glycosidic bond to the oxygen atom of a serine, threonine or tyrosine side chain in a protein, which can be further elongated with the sequential addition of sugar units resulting in the formation of a protein O-linked glycan.

Identifier: GO:0180059
Parent terms: is a protein O-linked glycosylation
Aspect: biological process
Evidence codes: IEA electronic annotation; ISS sequence or structural similarity

Genes annotated directly (1):
- GXYLT1 (glucoside xylosyltransferase 1): involved in, IEA; ISS

Genes annotated directly: involved in, IEA (5):
- GXYLT2 (glucoside xylosyltransferase 2)
- KDELC1 (KDEL motif containing 1)
- KDELC2 (KDEL motif containing 2)
- POGLUT1 (protein O-glucosyltransferase 1)
- XXYLT1 (xyloside xylosyltransferase 1)
